Organism: Homo sapiens
Source: Gene Ontology annotations
Aspect: molecular function
Evidence codes: IDA direct assay; IEA electronic annotation; ISS sequence or structural similarity

Genes annotated directly (3):
- SLC17A7 (solute carrier family 17 member 7): enables, ISS; IEA
- SLC17A6 (solute carrier family 17 member 6): enables, IDA PMID:11698620; ISS
- SLC17A8 (solute carrier family 17 member 8): enables, IDA PMID:12151341; ISS; IEA

GO term: L-glutamate uniporter activity
Catalysis of the active transport of a L-glutamate across a membrane by a mechanism involving conformational change, where energy for active transport is derived from membrane potential if the solute is charged.
Identifier: GO:0140788
Parent terms: is a L-glutamate transmembrane transporter activity; is a membrane potential driven uniporter activity
